GO term: acetylcholine catabolic process
Species: Drosophila melanogaster
Database: Gene Ontology annotations
Description: The chemical reactions and pathways resulting in the breakdown of acetylcholine, the acetic acid ester of the organic base choline.
Identifier: GO:0006581
Synonyms: acetylcholine breakdown; acetylcholine catabolism; acetylcholine degradation
Parent terms: is a acetylcholine metabolic process; is a catabolic process
Child terms with annotated genes: acetylcholine catabolic process in synaptic cleft (1)
Aspect: biological process
Evidence codes: IBA biological aspect of ancestor; IDA direct assay; IMP mutant phenotype

Genes annotated directly (1):
- Ace (Acetylcholine esterase): involved in, IMP PMID:1747098; IDA PMID:8028587; IBA
